Compounds and their targets, Probes & Drugs
Organism: Homo sapiens

PD083932: HDAC1 (cellular pActivity 8.86)
PD081159: HDAC1 (cellular pActivity 8.96)
PD081271: HDAC1 (cellular pActivity 8.96)
PD084489: HDAC1 (cellular pActivity 8.96)
PD084593: HDAC1 (cellular pActivity 8.99)
PD081205: HDAC1 (cellular pActivity 9.0)
PD082805: HDAC1 (cellular pActivity 9.0)
PD084510: HDAC1 (cellular pActivity 9.0)
PD082123: HDAC1 (cellular pActivity 9.01)
PD187429: HDAC1 (cellular pActivity 9.05)
PD080787: HDAC1 (cellular pActivity 9.07)
PD083266: HDAC1 (cellular pActivity 9.09)
PD082512: HDAC1 (cellular pActivity 9.26)
PD083869: HDAC1 (cellular pActivity 9.31)
JPS016: HDAC1 (degrader; biochemical pActivity 6.24; cellular pActivity 6.25); HDAC3 (degrader; biochemical pActivity 6.42; cellular pActivity 6.35); HDAC2 (degrader; biochemical pActivity 6.09; cellular pActivity 6.09)
HDAC-IN-7: HDAC1 (inhibitor; biochemical pActivity 6.88)
OBP-801: HDAC1 (inhibitor; biochemical pActivity 8.48); HDAC6 (biochemical pActivity 5.8)
HDAC10-IN-1: HDAC10 (biochemical pActivity 7.24); HDAC8 (biochemical pActivity 6.04); HDAC6 (biochemical pActivity 5.62)
DKFZ-748: HDAC10 (inhibitor; biochemical pActivity 8.3)
Elevenostat: HDAC11 (biochemical pActivity 6.63); HDAC1 (biochemical pActivity 6.58; cellular pActivity 6.58); HDAC6 (biochemical pActivity 6.86; cellular pActivity 6.86)
Trapoxin A: HDAC11 (biochemical pActivity 7.03)
AES-135: HDAC11 (cellular pActivity 6.2); HDAC6 (cellular pActivity 6.08); HDAC3 (cellular pActivity 6.18)
PD186841: HDAC2 (biochemical pActivity 4.73)
PD134173: HDAC2 (biochemical pActivity 4.95); HDAC6 (biochemical pActivity 5.75); HDAC8 (biochemical pActivity 7.22)
PD186767: HDAC2 (biochemical pActivity 5.0)
PD186883: HDAC2 (biochemical pActivity 5.32)
PD186880: HDAC2 (biochemical pActivity 5.36)
PD186884: HDAC2 (biochemical pActivity 5.42)
PD186882: HDAC2 (biochemical pActivity 5.68)
PD186887: HDAC2 (biochemical pActivity 5.7)
PD186771: HDAC2 (biochemical pActivity 5.82)
PD186770: HDAC2 (biochemical pActivity 5.99)
PMID19111466C7d: HDAC2 (biochemical pActivity 6.06); HDAC8 (biochemical pActivity 6.16); HDAC6 (inhibitor; biochemical pActivity 7.4)
PD187445: HDAC2 (biochemical pActivity 6.09; cellular pActivity 6.09)
PD084081: HDAC2 (biochemical pActivity 6.13); HDAC1 (biochemical pActivity 7.22)
N-(4-aminobiphenyl-3-yl)benzamide: HDAC2 (biochemical pActivity 6.28); HDAC1 (biochemical pActivity 7.22); HDAC3 (biochemical pActivity 4.96)
PD186886: HDAC2 (biochemical pActivity 6.46)
YSR734: HDAC2 (biochemical pActivity 6.49); HDAC1 (biochemical pActivity 6.79); HDAC3 (cellular pActivity 6.84)
PD186768: HDAC2 (biochemical pActivity 6.56)
PD084947: HDAC2 (biochemical pActivity 6.58); HDAC8 (biochemical pActivity 6.28); HDAC6 (biochemical pActivity 8.0)
